Disease: Intestinal hemorrhage NOS
Species: Homo sapiens
Database: DisGeNET, all sources
UMLS: C0267373
Class: Pathologic Function

Score 0.1 to 0.3 (8):
APC, BMPR1A, EDNRB, PTEN, RET, STK11, TEK, CTC1
